Organism: Homo sapiens
Source: miEAA, miRPathDB GO Biological process mature

microRNAs (1):
hsa-miR-124-3p

microRNA set: regulation of nuclear cell cycle DNA replication
